# branched caudal fin ray

Organism: Danio rerio
Source: Alliance of Genome Resources curated wild-type expression
Aspect: zebrafish anatomy

Caudal fin lepidotrichium that is distally branched.

Genes expressed here (1):
- adamts9 (ADAM metallopeptidase with thrombospondin type 1 motif, 9): (Larval:Day 5, RNA in situ) PMID:33290818; (Larval:Day 6, RNA in situ) PMID:33290818; 1 more

Identifier: ZFA:0005533
Parent terms: is a caudal fin lepidotrichium
